olfactory bulb mitral cell layer development
Rattus norvegicus, Gene Ontology annotations

The progression of the olfactory bulb mitral cell layer over time from its initial formation until its mature state. The mitral cell layer is composed of pyramidal neurons whose cell bodies are located between the granule cell layer and the plexiform layer.

Identifier: GO:0061034
Parent terms: is a animal gross anatomical part developmental process; part of olfactory bulb development
Aspect: biological process
Evidence codes: IEA electronic annotation; IMP mutant phenotype; ISO sequence orthology

Genes annotated directly (3):
- Ogdh (oxoglutarate dehydrogenase): involved in, IEA; ISO
- Pax6 (paired box 6): involved in, IMP PMID:14736749
- Sall1 (spalt-like transcription factor 1): involved in, IEA; ISO
